Organism: Bos taurus
Source: Gene Ontology annotations
Aspect: biological process
Evidence codes: IBA biological aspect of ancestor; IEA electronic annotation; ISS sequence or structural similarity

Genes annotated directly (9):
- LMTK2 (lemur tyrosine kinase 2): involved in, IEA
- NSG1 (neuronal vesicle trafficking associated 1): involved in, IEA
- NSG2 (neuronal vesicle trafficking associated 2): involved in, IBA
- PHETA1 (PH domain containing endocytic trafficking adaptor 1): involved in, IEA
- PHETA2 (PH domain containing endocytic trafficking adaptor 2): involved in, IBA; IEA
- RAB11B (RAB11B, member RAS oncogene family): involved in, ISS; IEA
- REP15 (RAB15 effector protein): involved in, IEA; IBA
- SNX17 (sorting nexin 17): involved in, IBA
- SNX27 (sorting nexin 27): involved in, IBA

Further genes annotated to more specific terms (5):
CTSD, PEX12, PEX5, PTPN1, SORL1

GO term: receptor recycling
The process that results in the return of receptor molecules to an active state and an active cellular location after they have been stimulated by a ligand. An active state is when the receptor is ready to receive a signal.
Identifier: GO:0001881
Parent terms: is a receptor metabolic process
Child terms with annotated genes: protein import into peroxisome matrix, receptor recycling (2); insulin receptor recycling (3)
